Organism: Drosophila melanogaster
Source: Gene Ontology annotations
Aspect: biological process
Evidence codes: IMP mutant phenotype

Genes annotated directly (1):
- Kdm3 (Lysine demethylase 3): involved in, IMP PMID:37027460

Further genes annotated to more specific terms (8):
cuff, del, enok, Hel25E, Jasper, kipf, moon, rhi

GO term: regulation of piRNA transcription
Any process that modulates the frequency, rate or extent of the synthesis of a piRNA.
Identifier: GO:0140542
Parent terms: is a regulation of DNA-templated transcription
Regulates: regulates piRNA transcription
Child terms with annotated genes: positive regulation of piRNA transcription (8)
